Organism: Homo sapiens
Source: Harmonizome dataset ENCODE Transcription Factor Binding Site Profiles (part 1 of 2)
Set type: transcription factor binding site profile
Association: gene-transcription factor binding site profile associations by binding of transcription factor near transcription start site of gene in cell line
Measurement: transcription factor DNA-binding by ChIP-seq

Genes (6238):
A2ML1 AAA1 AAAS AADAT AAMDC AAMP AANAT AARS2 AASDHPPT ABCA1 ABCA15P ABCA17P ABCA2 ABCA3 ABCB10 ABCB6 ABCB7 ABCB8 ABCC10 ABCC4 ABCC5 ABCD1 ABCD4 ABCE1 ABHD14A
ABHD14A-ACY1 ABHD14B ABHD17C ABHD18 ABHD4 ABHD5 ABHD8 ABI1 ABITRAM ABLIM3 ABR ABT1 ABTB2 ABTB3 ACAA1 ACAD10 ACAD11 ACAD8 ACADSB ACADVL ACAP3 ACAT1 ACBD4 ACBD5 ACBD6
ACER3 ACHE ACIN1 ACKR3 ACLY ACOT1 ACOT11 ACOT13 ACOT2 ACOX1 ACP2 ACRV1 ACSF2 ACSL3 ACSS2 ACTB ACTL10 ACTL6A ACTL7B ACTL8 ACTR1A ACTR1B ACTR3C ACTR6 ACVR1C
ACY1 ACYP1 ADAM11 ADAM12 ADAM15 ADAM17 ADAM23 ADAM32 ADAM8 ADAM9 ADAMTS1 ADAMTS16 ADAMTS17 ADAMTS19 ADAMTS2 ADAMTS20 ADAMTS3 ADAMTS5 ADAMTS7 ADAMTS9 ADAMTS9-AS2 ADAMTSL2 ADAMTSL5 ADCK1 ADCK5
ADCY4 ADCYAP1 ADD2 ADGRA3 ADGRB2 ADGRB3 ADGRG3 ADIRF ADISSP ADM ADM5 ADNP ADORA1 ADORA2B ADPGK ADPRM ADPRS ADRA1A ADRA1B ADRA1D ADRA2A ADRA2B ADRA2C ADRB3 ADRM1
ADSL ADSS1 ADSS2 AEN AFF1 AFMID AFP AFTPH AGA AGAP2 AGAP3 AGBL1 AGBL3 AGBL5 AGFG1 AGMAT AGO1 AGO2 AGPAT5 AGRN AHCY AHCYL1 AHSA1 AIPL1 AIRIM
AJAP1 AJM1 AJUBA AK3 AK7 AKAP1 AKAP11 AKAP12 AKAP5 AKAP8L AKR1B1 AKR1B15 AKR1C2 AKR7A2P1 AKT1 ALAD ALAS1 ALCAM ALDH16A1 ALDH1A2 ALDH1B1 ALDH3B1 ALDH5A1 ALDH7A1 ALDH9A1
ALDOC ALG10 ALG10B ALG11 ALG13 ALG1L1P ALG3 ALG5 ALG9 ALK ALKAL2 ALKBH1 ALKBH2 ALKBH5 ALKBH6 ALKBH8 ALOX12P2 ALOXE3 ALPL ALS2CL AMDHD1 AMER1 AMFR AMIGO3 AMZ1
ANAPC10 ANAPC2 ANAPC5 ANAPC7 ANGEL1 ANGPT1 ANGPT2 ANGPTL4 ANGPTL5 ANKAR ANKIB1 ANKLE1 ANKMY1 ANKRD10 ANKRD11 ANKRD13B ANKRD13D ANKRD17 ANKRD18A ANKRD18B ANKRD18DP ANKRD19P ANKRD2 ANKRD20A11P ANKRD20A4P
ANKRD20A5P ANKRD30BL ANKRD31 ANKRD36 ANKRD36B ANKRD39 ANKRD46 ANKRD50 ANKRD52 ANKRD53 ANKRD6 ANKRD63 ANLN ANO3 ANO5 ANO6 ANO9 ANP32A-IT1 ANP32B ANP32E ANTKMT ANTXR1 ANTXR2 ANTXRL ANXA2P2
ANXA2R ANXA5 ANXA6 ANXA9 AOC2 AOX1 AP1AR AP1G2 AP1S1 AP1S2 AP1S3 AP2A2 AP3B1 AP3M2 AP3S1 AP4B1 AP4E1 AP5M1 AP5S1 APAF1 APBA1 APBA2 APBA3 APBB2 APEX1
APH1B API5 APLP2 APMAP APOA1 APOA5 APOB APOBEC1 APOBEC3B APOBEC3C APOBEC3F APOC3 APOE APOL2 APOL5 APOM APOO APP AQP10 AQP3 AQP6 AQP7 AQR ARAF ARB2A
ARF3 ARF5 ARF6 ARFGAP2 ARFIP1 ARFRP1 ARG2 ARHGAP10 ARHGAP12 ARHGAP19 ARHGAP19-SLIT1 ARHGAP22 ARHGAP26 ARHGAP27 ARHGAP4 ARHGAP40 ARHGAP42 ARHGDIA ARHGEF1 ARHGEF12 ARHGEF16 ARHGEF17 ARHGEF2 ARHGEF39 ARHGEF40
ARID1B ARID2 ARID4B ARID5B ARIH1 ARK2N ARL15 ARL2 ARL2-SNX15 ARL3 ARL4A ARL5C ARL6 ARL6IP1 ARL6IP6 ARL8B ARMC1 ARMC12 ARMC5 ARMCX5 ARMCX5-GPRASP2 ARMCX6 ARMH3 ARPC1A ARPC3
ARPC5 ARPC5L ARRB1 ARRB2 ARRDC3 ARSA ARSK ART4 ARTN ARV1 ARVCF ASAH1 ASAP1-IT1 ASAP2 ASB6 ASB8 ASB9P1 ASF1A ASF1B ASGR1 ASIC1 ASNS ASNSD1 ASPHD1 ASRGL1
ASS1 ASTL ASTN2 ATAD1 ATAD2 ATAD2B ATAD3A ATCAY ATF1 ATF4 ATF7IP ATG101 ATG12 ATG13 ATG16L1 ATG16L2 ATG3 ATL1 ATL2 ATM ATMIN ATN1 ATOSA ATOSB ATP10D
ATP1B1 ATP1B3 ATP2B2 ATP2B4 ATP2C1 ATP5F1D ATP5F1E ATP5MC2 ATP5ME ATP5MG ATP5MJ ATP5MK ATP6V0A1 ATP6V0CP3 ATP6V0D1 ATP6V0E1 ATP6V0E2 ATP6V1A ATP6V1D ATP6V1F ATP6V1G1 ATP6V1G2 ATP7A ATP7B ATP8B2
ATP8B3 ATP9A ATRAID ATRNL1 ATXN1 ATXN2 ATXN2L ATXN3 ATXN7L1 ATXN7L2 ATXN7L3B AURKAIP1 AVIL AVPI1 AVPR1A AXDND1 AXIN1 AXIN2 AZGP1P1 AZIN1 B2M B3GALNT2 B3GALT4 B3GALT6 B3GAT2
B3GLCT B3GNT7 B3GNT8 B3GNT9 B4GALNT1 B4GALT3 B4GALT4 B4GALT7 BAALC BAALC-AS2 BACC1 BACE1 BAG1 BAG2 BAG3 BAIAP2L1 BAK1 BAMBI BANP BASP1 BASP1-AS1 BATF2 BATF3 BAZ1B BAZ2A
BBIP1 BBS10 BBS12 BBS4 BBS5 BCAM BCAP29 BCAP31 BCAR3 BCAS4 BCAT1 BCAT2 BCL11A BCL11B BCL2 BCL2L1 BCL2L11 BCL2L13 BCL6B BCL7C BCLAF1 BCO2 BCR BCRP2 BCS1L
BDH2 BDKRB1 BDNF BDP1 BECN1 BEND3 BEND6 BEST4 BEX1 BEX5 BGN BHLHE40 BHLHE41 BHMT BICD1 BICD2 BICDL1 BICDL2 BICDL3P BICRA BICRAL BIK BIN1 BIRC2 BIRC3
BIRC7 BIVM BLID BLM BLOC1S1 BLOC1S1-RDH5 BLOC1S3 BLOC1S4 BLOC1S5 BLOC1S5-TXNDC5 BLTP2 BLTP3A BLVRB BMF BMP1 BMP2K BMPR1A BMPR1B BNIP1 BNIP2 BOD1 BOD1L1 BOLA3 BOLA3-DT BOLL
BPGM BPI BPIFA2 BPNT1 BPTF BRAF BRAP BRAT1 BRCA1 BRD3OS BRD4 BRD8 BRF2 BRI3BP BRINP3 BRPF3 BRWD1 BRWD1-AS1 BRWD3 BTBD1 BTBD17 BTBD18 BTBD7 BTC BTD
BTF3 BTG1 BTG2 BTN2A3P BTRC BYSL BZW1 C10orf90 C11orf24 C11orf86 C12orf42 C12orf56 C12orf57 C12orf71 C14orf119 C14orf132 C15orf40 C15orf61 C16orf86 C16orf95 C17orf58 C17orf75 C18orf54 C19orf12 C19orf44
C19orf73 C1GALT1 C1orf115 C1orf141 C1orf220 C1orf50 C1orf52 C1orf56 C1QBP C1QC C1QL1 C1QL4 C1QTNF1 C1R C1RL C1RL-AS1 C1S C20orf203 C20orf96 C21orf58 C22orf46P C2CD3 C2CD4A C2CD5 C2orf66
C3orf18 C3orf36 C3orf49 C4orf36 C4orf46 C5orf15 C5orf22 C5orf34 C5orf63 C6orf89 C7orf57 C8G C8orf48 C8orf58 C9orf163 C9orf40 C9orf43 C9orf50 CA10 CA11 CA13 CA14 CA2 CAAP1 CAB39
CAB39L CABLES2 CABP1 CACHD1 CACNA1S CACNA2D1 CACNB3 CACNG7 CACYBP CAD CADM1 CADM2 CADPS CADPS2 CAGE1 CALB2 CALCB CALCOCO2 CALHM5 CALM2 CALR3 CAMK2D CAMK4 CAMLG CAMTA2
CAPN1 CAPN5 CAPN7 CAPNS1 CAPRIN2 CARD8 CARD8-AS1 CARD9 CARHSP1 CARINH CARM1 CARMIL1 CARMIL2 CARNMT1 CASD1 CASKIN1 CASKIN2 CASP10 CASP2 CASP3 CASP6 CASP7 CASP8 CASP9 CASTOR1
CASTOR3P CATIP CATSPER4 CATSPERD CATSPERG CATSPERZ CAV1 CBFB CBL CBLB CBLL1 CBLN1 CBLN2 CBR4 CBS CBX4 CBX6 CBY2 CC2D1B CC2D2B CCBE1 CCDC102A CCDC107 CCDC110 CCDC117
CCDC124 CCDC127 CCDC136 CCDC137 CCDC142 CCDC144A CCDC144BP CCDC144CP CCDC149 CCDC150 CCDC159 CCDC171 CCDC175 CCDC178 CCDC180 CCDC184 CCDC33 CCDC38 CCDC39 CCDC42 CCDC43 CCDC59 CCDC6 CCDC63 CCDC66
CCDC69 CCDC71L CCDC73 CCDC80 CCDC83 CCDC85A CCDC85B CCDC87 CCDC88C CCDC90B CCDC97 CCDC9B CCER1 CCL1 CCL16 CCL27 CCL8 CCN1 CCN2 CCN3 CCNA2 CCNB2 CCND1 CCNDBP1 CCNE2
CCNF CCNI2 CCNJ CCNK CCNL1 CCNL2 CCNT1 CCP110 CCPG1 CCR1 CCR10 CCS CCSER1 CCT2 CCT3 CCT6A3P CCZ1 CCZ1B CD14 CD160 CD164 CD22 CD24 CD274 CD276
CD2BP2 CD300LB CD300LG CD38 CD55 CD58 CD6 CD63 CD72 CD80 CD8A CD96 CDADC1 CDAN1 CDC14A CDC20 CDC20B CDC25B CDC26 CDC34 CDC37 CDC37L1 CDC40 CDC42BPA CDC42BPB
CDC42BPG CDC42EP1 CDC42EP2 CDC42EP4 CDC42SE1 CDC42SE2 CDC7 CDC73 CDCA4 CDCA8 CDH10 CDH12 CDH22 CDH23 CDH24 CDHR2 CDIPT CDK11A CDK11B CDK13 CDK14 CDK15 CDK17 CDK20 CDK2AP1
CDK3 CDK5 CDK5RAP3 CDK7 CDK8 CDK9 CDKL2 CDKL4 CDKN2A CDKN2A-AS1 CDKN2AIP CDKN2B CDKN2B-AS1 CDKN2D CDKN3 CDON CDR2L CDRT15P3 CDS1 CDS2 CDV3 CDX1 CEACAM1 CEACAM3 CEACAM5
CEACAM6 CEACAM8 CEBPA CEBPB CEBPD CEBPE CEBPG CECR3 CEL CELF1 CELF3 CELSR1 CELSR3 CEMIP CEMIP2 CENATAC CENPA CENPB CENPF CENPL CENPM CENPN CENPO CENPP CENPS
CENPS-CORT CEP120 CEP126 CEP135 CEP152 CEP162 CEP19 CEP20 CEP350 CEP43 CEP44 CEP57 CEP70 CEP85 CEP95 CERCAM CERK CERS1 CERS5 CES3 CES4A CETN4P CFAP126 CFAP157 CFAP20
CFAP206 CFAP210 CFAP251 CFAP276 CFAP299 CFAP410 CFAP418 CFAP52 CFAP58 CFAP61 CFAP68 CFAP69 CFAP77 CFAP90 CFL1 CFL1P1 CFLAR CFLAR-AS1 CFP CGB1 CGB2 CGB7 CGN CGRRF1 CHAC2
CHCHD10 CHCHD5 CHCHD6 CHCT1 CHD1L CHD2 CHD9 CHEK1 CHGB CHLSN CHMP4A CHMP5 CHP1 CHPF CHPT1 CHRM1 CHRM5 CHRNA1 CHRNA3 CHRNA5 CHRNA7 CHRNB4 CHRND CHRNE CHST11
CHST13 CHST15 CHST2 CHST7 CHUK CIAO1 CIAO2A CIAO3 CIART CIB1 CIB2 CIC CILK1 CILP CIMIP2C CIMIP5 CISD3 CISH CITED2 CITED4 CIZ1 CKB CKLF CKLF-CMTM1 CKS1B
CLASP2 CLCF1 CLCN2 CLCN3 CLDN1 CLDN12 CLDN2 CLDN23 CLDN6 CLEC11A CLEC12B CLEC14A CLGN CLIC4 CLIP1 CLMB CLN3 CLN6 CLOCK CLPB CLSPN CLSTN2 CLTA CLTB CLU
CLUHP3 CLUL1 CLXN CLYBL CMAHP CMC2 CMKLR1 CMPK2 CMSS1 CMTM3 CMTM4 CMTM8 CNEP1R1 CNIH1 CNKSR2 CNKSR3 CNMD CNN3 CNNM2 CNNM3 CNNM4 CNOT11 CNOT3 CNOT4 CNOT6L
CNOT7 CNOT8 CNPPD1 CNPY1 CNPY2 CNST CNTFR CNTN2 CNTN5 CNTNAP1 CNTNAP4 CNTNAP5 COA6 COBLL1 COCH COG1 COG2 COG3 COG6 COG8 COIL COL12A1 COL13A1 COL14A1 COL19A1
COL1A1 COL1A2 COL20A1 COL22A1 COL23A1 COL26A1 COL27A1 COL5A1 COL5A2 COL6A4P1 COL8A2 COL9A2 COLEC11 COMMD2 COMMD6 COMMD7 COMMD8 COMT COMTD1 COP1 COPA COPS2 COPS4 COPS5 COPS7B
COPS8 COPZ1 COPZ2 COQ10A COQ10B COQ2 COQ8B CORIN CORO1C CORO2A CORO2B COX11 COX14 COX15 COX20 COX6A1 COX6C COX7A2L COX7B COX8A COXFA4L2 COXFA4L3 CPE CPEB1 CPEB3
CPEB4 CPED1 CPLANE1 CPLANE2 CPN2 CPNE1 CPNE2 CPNE3 CPNE4 CPNE8 CPS1-IT1 CPSF1 CPT1C CPVL CPZ CRABP2 CRACR2A CRAT CRB2 CRBN CRCP CREB1 CREB3L2 CREB3L4 CREB5
CREBRF CREBZF CRELD1 CREM CRH CRIM1 CRIP1 CRIP3 CRIPT CRISPLD1 CRK CRKL CRLF3 CRNDE CRPPA CRY1 CRYBB2P1 CRYZ CSDE1 CSF1R CSF3 CSGALNACT2 CSH2 CSHL1 CSK
CSMD3 CSNK1A1 CSNK1G1 CSNK2A2 CSPP1 CSRNP3 CSRP2 CST9 CSTF3 CT45A1 CT45A6 CT55 CT62 CTBP2 CTCF CTCFL CTDSPL2 CTHRC1 CTNNA3 CTNNAL1 CTNNBL1 CTNND1 CTRL CTSA CTSB
CTSL CTSO CTTNBP2NL CTXN1 CUL5 CUTA CUTC CUX1 CUX2 CWC27 CWF19L2 CX3CL1 CXADR CXCL12 CXCL2 CXCR4 CXorf58 CXorf66 CXXC1 CXXC5 CYB561 CYB561D1 CYB561D2 CYB5A CYB5D1
CYB5R1 CYB5R4 CYC1 CYP1B1 CYP20A1 CYP3A7 CYP46A1 CYP4V2 CYP51A1 CYP7B1 CYREN CYRIB CYTH3 CYTL1 D2HGDH DAAM1 DAB1 DAB2 DACT3 DAD1 DAGLA DALRD3 DAPK1 DAPK2 DAPK3
DARS2 DAZAP1 DAZAP2 DBIL5P DBNDD1 DCAF12 DCAF13 DCAF17 DCAF5 DCC DCLK3 DCLRE1B DCTD DCTN1 DCTN3 DCTN6 DCTPP1 DCUN1D4 DCXR DDAH1 DDAH2 DDHD1 DDIAS DDIT3 DDIT4
DDN DDOST DDR2 DDX10 DDX11 DDX18 DDX20 DDX21 DDX23 DDX46 DDX47 DDX5 DDX52 DDX55 DDX6 DDX60 DEAF1 DECR1 DECR2 DEF6 DEF8 DEFB121 DEFB123 DEK DEMA1
DENND1A DENND1B DENND1C DENND2C DENND4B DENND5B DENR DEPDC1B DEPTOR DESI2 DET1 DGAT1 DGAT2 DGCR6 DGKA DGKD DGKH DGKK DHFR DHODH DHRS13 DHRS4 DHRS4-AS1 DHRS4L1 DHRS7
DHTKD1 DHX29 DHX34 DHX35 DHX8 DHX9 DIABLO DIAPH1 DIP2B DIPK1A DIPK2A DIRAS2 DIRAS3 DIRC3 DISC1 DISP2 DISP3 DKK1 DKK2 DLAT DLC1 DLEU1 DLG4 DLK2 DLL1
DLL3 DLL4 DLX2 DLX3 DLX6-AS1 DMAC2 DMAC2L DMC1 DMD DMRTA1 DMTN DMXL2 DNAAF1 DNAAF2 DNAAF3 DNAAF9 DNAH10 DNAH7 DNAI7 DNAJA4 DNAJB2 DNAJB8-AS1 DNAJC11 DNAJC16 DNAJC22
DNAJC6 DNAJC7 DNASE1 DNER DNLZ DNM1 DNM2 DNMBP DNMT3A DNPEP DNPH1 DNTTIP1 DOC2GP DOCK3 DOCK5 DOCK6 DOCK9 DOK2 DOP1A DPAGT1 DPF3 DPH1 DPH6 DPH7 DPP3
DPP6 DPP8 DPY19L1 DPYSL3 DPYSL5 DRC12 DRC2 DRC5 DRC8 DRD1 DRD3 DROSHA DSEL DSN1 DSTYK DTD1 DTL DTWD1 DTWD2 DTX4 DUSP1 DUSP11 DUSP12 DUSP13B DUSP14
DUSP16 DUSP18 DUSP28 DUSP4 DUSP5 DUSP7 DVL1 DYNC1I1 DYNC1LI2 DYNC2H1 DYNLL1 DYNLL2 DYRK2 DYRK3 DYSF DZIP1L E2F3 E4F1 EAF1 EAPP EARS2 EBF1 EBF2 ECD ECE2
ECI1 ECSIT EDAR EDEM2 EDN1 EDN2 EEA1 EEF1A2 EEF1AKMT1 EEF1AKMT2 EEF1D EEF2 EEF2K EEF2KMT EEIG2 EFCAB10 EFCAB11 EFCAB13 EFHD1 EFNA4 EFNB1 EFNB2 EFR3B EGFEM1P EGFLAM
EGFR EGLN2 EGR1 EGR2 EGR3 EGR4 EHBP1L1 EHD1 EHD2 EHD3 EHD4 EI24 EID2 EID2B EIF1 EIF1AX EIF1B EIF2B2 EIF2B4 EIF2B5 EIF2D EIF2S1 EIF2S3 EIF3F EIF3G
EIF3J EIF4E EIF4E2 EIF4EBP1 EIF4EBP3 EIF5 EIF5B ELAPOR1 ELAPOR2 ELAVL3 ELAVL4 ELF3 ELF5 ELFN1 ELFN2 ELK4 ELL ELL2 ELL3 ELMO1 ELMO3 ELMOD2 ELN ELOA2 ELOF1
ELOVL2 ELOVL4 ELOVL6 ELOVL7 ELP1 ELP6 EMC9 EME2 EMILIN1 EML3 EML5 EML6 EMP2 EMSY ENC1 ENDOD1 ENDOG ENKD1 ENOPH1 ENOSF1 ENOX1 ENPP1 ENTPD4 ENTPD6 ENTREP3
EOGT EOLA2 EOMES EP300 EP400 EPB41L4A EPB41L4A-AS1 EPB41L4B EPB42 EPC1 EPC2 EPCIP-AS1 EPDR1 EPGN EPHA10 EPHA2 EPHA4 EPHA5 EPHA6 EPHB1 EPHB2 EPHB3 EPHB4 EPHB6 EPHX1
EPO EPOR EPPIN EPPIN-WFDC6 EPRS1 EPX ERAP1 ERBB3 ERBIN ERC1 ERC2 ERCC4 ERCC5 ERI2 ERICH6 ERLIN2 ERMN ERMP1 ERP27 ERP29 ESAM ESCO1 ESPL1 ESPN ESR2
ESRP1 ESRRA ESS2 ESYT1 ETFDH ETFRF1 ETS2 ETV1 ETV7 EVC EVC2 EXD1 EXD3 EXO1 EXOC5 EXOC8 EXOG EXOSC2 EXOSC3 EXOSC6 EXOSC8 EXT2 EXTL3 EYA1 EYA4
EZH1 F10 F13B F2R F5 FAABTP FAAP100 FABP5 FADS1 FADS2 FAF1 FAF2 FAHD2A FAIM2 FAM107B FAM111A FAM117A FAM117B FAM124A FAM133B FAM149A FAM149B1 FAM151B FAM156A FAM162A
FAM163A FAM163B FAM167A FAM167B FAM171A2 FAM177B FAM184A FAM193A FAM193B FAM194C FAM199X FAM201A FAM215A FAM216A FAM217B FAM220A FAM221A FAM222A FAM225A FAM225B FAM227B FAM229B FAM234A FAM234B FAM241B
FAM32A FAM3C FAM43A FAM47E-STBD1 FAM50B FAM53B FAM66B FAM66C FAM66D FAM76A FAM76B FAM78B FAM89B FAM8A1 FAN1 FANCF FANCI FANCM FANK1 FAR1 FASN FASTKD4 FASTKD5 FAT4 FAXC
FBLN1 FBXL14 FBXL15 FBXL19-AS1 FBXL7 FBXL8 FBXL9P FBXO11 FBXO16 FBXO17 FBXO31 FBXO32 FBXO33 FBXO34 FBXO38 FBXO4 FBXO43 FBXO46 FBXO6 FBXO7 FBXO8 FBXO9 FBXW5 FCHO2 FCHSD2
FCN3 FDPS FDX1 FDXACB1 FDXR FEM1A FEM1B FER FERMT2 FERMT3 FES FFAR1 FGD6 FGF1 FGF14 FGF14-IT1 FGF18 FGF19 FGF7 FGF8 FGF9 FGFBP2 FGFBP3 FGFR1 FGFR2
FGFR4 FHIP2A FHOD1 FHOD3 FIBP FICD FIGLA FIGN FIMP1 FIS1 FITM2 FJX1 FKBP10 FKBP11 FKBP3 FKBP7 FKBP8 FLJ21408 FLJ25758 FLJ33534 FLJ36777 FLJ42351 FLJ42627 FLJ45513 FLNB
FLRT2 FLRT3 FLT3LG FLVCR2 FMC1 FMNL3 FMO4 FMOD FNDC1 FNDC3A FNDC3B FNDC5 FNDC8 FNIP1 FNTB FOSB FOSL2 FOXA1 FOXA2 FOXA3 FOXD2 FOXN3 FOXS1 FPGS FRA10AC1
FRAS1 FRAT2 FREM2 FRG1 FRG1BP FRK FRMD3 FRMD4B FRMD5 FRMD6-AS1 FRRS1 FRS2 FRS3 FRY FSAF1 FSBP FSD1L FST FSTL4 FTCDNL1 FTSJ1 FTSJ3 FUBP1 FUCA1 FUCA2
FUNDC1 FUT8 FUZ FXN FXR1 FXR2 FXYD3 FXYD5 FXYD7 FYB2 FYN FYTTD1 FZD3 FZD4 FZD5 FZD7 FZD8 G3BP1 GAA GAB1 GAB2 GABBR2 GABPB2 GABRA5 GABRB1
GAD1 GADD45B GADD45G GAK GAL3ST3 GAL3ST4 GALK1 GALK2 GALNS GALNT10 GALNT11 GALNT12 GALNT13 GALNT14 GALNT16 GALNT18 GALNT2 GALNT4 GALR2 GALT GAMT GAPVD1 GAREM2 GARIN1A GAS1
GAS2 GAS2L1 GASK1B GATA3 GATA4 GATA6 GATAD1 GATAD2A GATAD2B GATB GATM GBA1 GBA1LP GBE1 GBX1 GCAT GCDH GCFC2 GCG GCH1 GCLC GCLM GDAP1L1 GDAP2 GDE1
GDF1 GDF15 GDF5 GDF6 GDF7 GDF9 GDNF GDPD1 GDPD3 GDPD5 GDPGP1 GEM GEMIN4 GEMIN6 GET4 GFER GFI1B GFM1 GFM2 GFRA3 GFUS GGA1 GGACT GGH GGNBP1
GGPS1 GGT6 GGT7 GGTA1P GGTLC2 GH1 GH2 GHITM GHR GHRH GIGYF1 GIMAP5 GIMAP8 GIN1 GINM1 GINS4 GIPC3 GIT2 GJC1 GJC3 GJD3 GK5 GLB1L GLCCI1 GLCE
GLI1 GLIPR1L1 GLIPR1L2 GLIPR2 GLIS2 GLMN GLOD5 GLRA1 GLRA2 GLRA3 GLRX GLTP GLTPD2 GMFB GMIP GMPPA GMPR GMPS GNA14 GNAI1 GNAO1-AS1 GNAS GNAS-AS1 GNAT1 GNPAT
GNPDA1 GNPDA2 GNPTAB GOLGA1 GOLGA5 GOLIM4 GOLM2 GOLPH3L GOLT1A GON7 GOPC GORASP2 GOSR1 GOT1L1 GOT2 GPAT4 GPATCH2 GPATCH4 GPC6 GPCPD1 GPER1 GPHN GPKOW GPN3 GPR108
GPR137C GPR142 GPR156 GPR160 GPR17 GPR173 GPR22 GPR3 GPR35 GPR37 GPR37L1 GPR55 GPR68 GPR88 GPRASP1 GPRASP2 GPRC5A GPRC5B GPRIN1 GPS2 GPSM2 GPX4 GPX8 GRAMD1C GRB2
GREB1 GRIA2 GRIA4 GRID2 GRIK2 GRIK3 GRIK4 GRIN2A GRIN2C GRIN3A GRIN3B GRK2 GRK4 GRK5 GRM1 GRM4 GRM8 GRN GRPR GRWD1 GSDMB GSE1 GSK3A GSS GSTA4
GSTP1 GSTT1 GSTZ1 GTF2F1 GTF2F2 GTF2H2C GTF2H2C_2 GTF2I GTF3A GTPBP1 GTPBP10 GTPBP4 GTPBP8 GTSE1 GTSE1-DT GUCY1A1 GUCY1A2 GUCY1B1 GUCY2EP GUK1 GULP1 GUSBP1 GUSBP2 GUSBP4 GUSBP5
GYG1 GYS1 H1-0 H1-10 H1-10-AS1 H1-2 H2AC13 H2AC15 H2AC20 H2AC21 H2AC25 H2AC4 H2AC7 H2AC8 H2AX H2AZ1 H2AZ2 H2BC13 H2BC15 H2BC21 H2BC26 H2BC3 H2BC7 H2BC8 H2BC9
H3-3A H3-3B H3C10 H3C11 H3C2 H3C3 H3C4 H3C7 H3C8 H3P6 H4C13 H4C16 H4C2 H4C3 H4C4 H4C5 H4C9 H6PD HAAO HABP2 HACD1 HACL1 HADHA HADHB HAO2
HAPLN1 HAPLN2 HAPLN3 HARBI1 HAS2 HASPIN HAUS3 HAUS6 HAUS7 HAX1 HBEGF HBP1 HBQ1 HCG25 HCN1 HCN2 HCN3 HCRT HCRTR1 HDAC10 HDAC2 HDAC3 HDAC4 HDAC5 HDDC3
HDGFL3 HDHD5 HDLBP HEATR3 HEBP1 HEBP2 HECTD1 HECTD2 HECW2 HEG1 HELZ HEPACAM2 HERC5 HERC6 HES1 HES3 HES4 HES6 HEXD HEXIM1 HEXIM2 HEY2 HGF HGFAC HGSNAT
HHIP HHIPL2 HIBCH HIC1 HIF1AN HIGD2B HILPDA HINT2 HINT3 HIP1 HIP1R HIPK1 HIPK2 HIRA HIRIP3 HIVEP1 HIVEP3 HLA-L HLCS HLX HM13 HMCN1 HMGA1 HMGB3P1 HMGCLL1
HMGCR HMGCS1 HMGN2 HMGN3 HMGXB3 HMOX2 HMSD HNF1A-AS1 HNRNPD HNRNPDL HNRNPF HNRNPH1 HNRNPH3 HNRNPK HNRNPL HNRNPLL HNRNPU HNRNPUL1 HOATZ HOMER3 HOMEZ HOOK2 HOXA10 HOXA10-HOXA9 HOXA5
HOXB5 HOXB8 HOXC10 HOXC4 HOXC5 HOXC6 HOXC9 HOXD10 HOXD13 HPCA HPCAL1 HPD HPS6 HPX HRK HROB HS1BP3 HS3ST2 HS3ST3B1 HSD17B1 HSD17B10 HSD17B11 HSD17B14 HSD17B4 HSD17B6
HSD17B7 HSD3B7 HSDL1 HSF2 HSP90AB1 HSPA13 HSPA2 HSPA4L HSPA5 HTR1A HTR1E HTR3B HTR7 HTR7P1 HTRA4 HTT HTT-AS HUNK HYAL2 HYCC1 HYCC2 HYOU1 IARS1 IBA57 ICA1
ICA1L ICAM1 ICE2 IDE IDH1 IDS IDUA IER2 IER3 IFFO1 IFI27L2 IFI35 IFI6 IFIT5 IFNG IFNW1 IFRD1 IFT122 IFT22 IFT27 IFT38 IFT46 IGBP1 IGF1R IGF2
IGF2BP1 IGF2R IGFBP3 IGFBP4 IGFBP5 IGFBP6 IGFBPL1 IGFLR1 IGSF11 IGSF22 IGSF9 IGSF9B IKBIP IKBKB IKBKE IKZF2 IKZF5 IL12A IL12B IL13RA2 IL17D IL17RC IL19 IL1RAP IL1RAPL2
IL20 IL27 IL27RA IL36R IL6 IL6R IL7 ILF2 IMMP2L IMP3 IMP4 INAVA INCENP ING5 INHBE INIP INKA1 INKA2 INO80 INO80D INO80E INPP1 INPP4A INPP4B INPP5E
INPP5K INSIG2 INSL6 INSM2 INSR INSRR INSYN2A INSYN2B INTS1 INTS10 INTS14 INTS15 INTS4 INTS7 INTS8 IPO13 IPO7 IPO8 IPO9 IQCE IQCN IQGAP2 IQGAP3 IRAG1-AS1 IRAK1BP1
IRAK2 IRAK4 IREB2 IRF2BP2 IRF9 IRGM IRGQ IRS1 IRS2 IRX5 IRX6 ISCU ISG15 ISG20 ISG20L2 ISLR2 ISOC1 IST1 ISY1 ISY1-RAB43 ITFG2 ITGA1 ITGA10 ITGA2 ITGA3
ITGA4 ITGA8 ITGA9 ITGB3 ITGB8 ITLN1 ITLN2 ITM2C ITPK1 ITPKC ITPR2 IVNS1ABP IZUMO4 JADE1 JADE2 JADE3 JAG1 JAK2 JAKMIP1 JAKMIP2 JAM2 JKAMP JMJD1C JMJD6 JMJD8
JPH1 JRK JUN JUND JUP KAT2B KAT5 KAT6B KATNB1 KATNBL1 KAZALD1 KBTBD13 KBTBD3 KCNA2 KCNA3 KCNA7 KCNB1 KCNB2 KCNC1 KCND1 KCND2 KCNE1 KCNF1 KCNG3 KCNH1
KCNH3 KCNH4 KCNH6 KCNH8 KCNIP2 KCNJ11 KCNJ2 KCNJ5-AS1 KCNJ6 KCNJ8 KCNJ9 KCNK13 KCNK15 KCNK5 KCNMA1 KCNN3 KCNQ3 KCNQ5 KCNS2 KCNT1 KCNT2 KCNV1 KCTD11 KCTD12 KCTD15
KCTD18 KCTD19 KCTD20 KCTD6 KCTD8 KDELR1 KDELR3 KDM1B KDM2B KDM3B KDM4C KDM7A KGD4 KHDC1 KHDRBS3 KHK KHNYN KHSRP KIAA0513 KIAA1191 KIAA1328 KIAA1549 KIAA1549L KIAA1671 KIF11
KIF14 KIF16B KIF18B KIF1A KIF1B KIF20A KIF20B KIF21A KIF22 KIF26A KIF26B KIF27 KIF3A KIF5A KIF9 KIFAP3 KIFBP KIFC2 KIRREL1 KIRREL3-AS3 KISS1R KIT KITLG KIZ KLC2
KLC3 KLF1 KLF16 KLF7 KLHDC10 KLHDC8B KLHDC9 KLHL12 KLHL18 KLHL20 KLHL22 KLHL27 KLHL29 KLHL3 KLHL30 KLHL7 KLHL8 KLK10 KMO KMT2A KMT2D KMT2E KMT5A KMT5C KNL1
KPNA4 KPNA6 KPTN KRABD3 KRABD5 KREMEN2 KRI1 KRIT1 KRR1 KRT20 KRT8P41 KRTAP5-10 KRTAP5-5 KRTAP7-1 KRTCAP2 KTN1 KTN1-AS1 KY L2HGDH L3HYPDH L3MBTL1 LACTB LACTB2 LAMA5 LAMB1
LAMB2 LAMC1 LAMC2 LAMC3 LAMTOR1 LAMTOR2 LANCL2 LANCL3 LAP3 LAPTM4A LAPTM4B LARP1B LARP7 LASP1 LBH LCAT LCE1F LCE3A LCN1 LCN10 LCN15 LCN2 LCN8 LCOR LCTL
LDAF1 LDB1 LDHAL6A LDHB LDHC LEMD1 LENEP LENG1 LENG9 LEO1 LETM2 LETMD1 LGALS3BP LGI1 LGI3 LGI4 LGR6 LHB LHFPL7 LHPP LIAS LIG3 LIMCH1 LIMD1 LIMK2
LIN28B LIN54 LIN7B LIN9 LINC00029 LINC00160 LINC00173 LINC00207 LINC00226 LINC00229 LINC00240 LINC00254 LINC00273 LINC00327 LINC00347 LINC00460 LINC00473 LINC00475 LINC00482 LINC00486 LINC00518 LINC00574 LINC00612 LINC00652 LINC01011
LINC01465 LINC01550 LINC01551 LINC01600 LINC01621 LINC01963 LINC02210 LINC02389 LINC02716 LINC02870 LINC02875 LINC02908 LINC02913 LINC03040 LINGO1 LIPC LIX1 LKAAEAR1 LLGL2 LMBR1 LMBR1L LMBRD1 LMO1 LMOD1 LMOD3
LMTK2 LNX2 LOC100128076 LOC100128164 LOC100128239 LOC100128531 LOC100129620 LOC100130093 LOC100130417 LOC100130700 LOC100130950 LOC100130987 LOC100132111 LOC100132352 LOC100132356 LOC100132891 LOC100133286 LOC100190940 LOC100192426 LOC100268168 LOC100270804 LOC100287036 LOC100287042 LOC100288069 LOC100288181
LOC100288637 LOC100289561 LOC100499194 LOC100505478 LOC100505549 LOC100505622 LOC100505658 LOC100505666 LOC100505795 LOC100505918 LOC100505978 LOC100506368 LOC100506474 LOC100506746 LOC100507140 LOC100507194 LOC100507373 LOC100507424 LOC100507501 LOC100507577 LOC100507600 LOC100630918 LOC100630923 LOC100652770 LOC113230
LOC145783 LOC148413 LOC150776 LOC153684 LOC154449 LOC154761 LOC200772 LOC253044 LOC256880 LOC283194 LOC283335 LOC283731 LOC284009 LOC284080 LOC284632 LOC284648 LOC284837 LOC284950 LOC285484 LOC285626 LOC285847 LOC286190 LOC339593 LOC339803 LOC344967
LOC388553 LOC391322 LOC401463 LOC439994 LOC440028 LOC440117 LOC440461 LOC440600 LOC440700 LOC63930 LOC642236 LOC642852 LOC643542 LOC644145 LOC644838 LOC645513 LOC646903 LOC646938 LOC646999 LOC648691 LOC648987 LOC653486 LOC727710 LOC728084 LOC728743
LOC729609 LOC729970 LOC730101 LOC730668 LOC81691 LOC91450 LOC93622 LONP1 LONRF2 LOX LOXHD1 LOXL1 LPA LPAR1 LPAR2 LPAR3 LPCAT3 LPCAT4 LPGAT1 LPIN1 LPIN3 LPXN LRATD1 LRATD2 LRCH1
LRFN2 LRG1 LRIF1 LRIG1 LRIG2 LRP1 LRP10 LRP11 LRP4 LRP5L LRRC1 LRRC10B LRRC34 LRRC36 LRRC37A3 LRRC3C LRRC46 LRRC49 LRRC4C LRRC58 LRRC59 LRRC61 LRRC71 LRRK1 LRRN3
LRRTM2 LRRTM3 LRRTM4 LRSAM1 LSG1 LSM11 LSM14A LSM4 LSMEM1 LSR LSS LTB4R2 LTBP1 LTBP2 LUC7L2 LURAP1L LXN LYL1 LYN LYPD6 LYPLAL1 LYRM7 LYRM9 LYSET LYSMD3
LYST LZIC LZTR1 LZTS2 M6PR MAB21L2 MACC1 MACF1 MACROH2A2 MAD2L1 MADCAM1 MADD MAF MAFA MAFB MAFG MAFG-AS1 MAGEA8 MAGED1 MAGED2 MAGEL2 MAGI1 MAGI3 MAGIX MAIP1
MAML2 MAML3 MAN1A1 MAN1C1 MAN2A1 MAN2A2 MAN2B2 MAN2C1 MANSC1 MAOA MAP1A MAP1LC3B MAP1LC3C MAP2 MAP2K1 MAP2K7 MAP3K12 MAP3K13 MAP3K14 MAP3K15 MAP3K20 MAP3K3 MAP3K4 MAP3K5 MAP4K5
MAP6D1 MAP7 MAPK1 MAPK14 MAPK1IP1L MAPK3 MAPK8IP3 MAPK9 MAPKAPK3 MAPKBP1 MAPRE1 MAPT MARCHF2 MARCHF3 MARCHF4 MARCHF5 MARCHF7 MARCHF9 MARCKS MARCKSL1 MARF1 MARK1 MARK2 MARS1 MARVELD1
MAST1 MAST4 MASTL MAT2A MAT2B MATCAP1 MATCAP2 MATK MATN1 MATN2 MATN4 MATR3 MAU2 MAX MAZ MB MB21D2 MBD1 MBD2 MBD3 MBD4 MBD5 MBD6 MBLAC1 MBLAC2
MBNL2 MBOAT4 MBOAT7 MBTPS2 MC1R MC3R MC5R MCC MCF2L MCF2L-AS1 MCHR1 MCIDAS MCL1 MCM10 MCM3 MCM3AP MCM3AP-AS1 MCTP1 MDC1 MDGA1 MDH2 MDM2 MDN1 MDP1 MEAF6
MEAK7 MECOM MED11 MED12L MED13 MED13L MED14 MED17 MED20 MED23 MED26 MED28 MED29 MED4 MEF2D MEG3 MEGF11 MEGF8 MELTF MELTF-AS1 MEMO1 MEPE MERTK MESP1 MEST
MESTIT1 MET METAP1 METRN METTL17 METTL21A METTL23 METTL25 METTL25B METTL2A METTL2B METTL5 METTL6 METTL8 MEX3B MFGE8 MFN2 MFSD11 MFSD8 MGARP MGAT2 MGAT4C MGAT5B MGC12916 MGC16025
MGC45800 MGC72080 MGME1 MGRN1 MIA2 MICAL1 MICAL2 MICAL3 MICU2 MICU3 MIDEAS MIDN MIEN1 MIER3 MIF MIF4GD MINAR1 MINDY1 MINDY2 MINPP1 MIPEP MIPOL1 MIR100HG MIR101-1 MIR1181
MIR1207 MIR1224 MIR1226 MIR1228 MIR1238 MIR124-3 MIR1243 MIR1245A MIR1245B MIR1252 MIR126 MIR1260B MIR1281 MIR129-1 MIR1306 MIR130A MIR1322 MIR1324 MIR136 MIR137 MIR138-1 MIR141 MIR143 MIR145 MIR148A
MIR148B MIR152 MIR153-1 MIR1538 MIR155 MIR17 MIR17HG MIR184 MIR18A MIR1908 MIR191 MIR1915 MIR1915HG MIR193A MIR197 MIR19A MIR19B1 MIR200C MIR202 MIR20A MIR21 MIR2116 MIR22 MIR2277 MIR23A
MIR23AHG MIR23B MIR24-1 MIR24-2 MIR25 MIR2682 MIR26A1 MIR27A MIR27B MIR2861 MIR29A MIR3074 MIR3124 MIR3128 MIR3130-1 MIR3130-2 MIR3131 MIR3155A MIR3155B MIR3158-1 MIR3158-2 MIR3167 MIR3176 MIR3185 MIR3189

Gene set: CTCF_BE2C_hg19_2
